MP_DECREASED_BILE_SALT_LEVEL
Mus musculus, MSigDB 2026.2.Mm, Mammalian Phenotype Ontology

reduced level of the steroid salts derived from cholesterol in the liver, produced as bile acids and secreted in the biliary system as bile salts; these play an important role in the digestion and absorption of fats

Exact source: MP:0012338

Members (6):
Abcb4, Atp10a, Cyp27a1, Cyp2c70, Gramd1c, Pon3
